Organism: Homo sapiens
Source: Harmonizome dataset GO Biological Process Annotations 2025
Set type: biological process
Association: gene-biological process associations from curated gene annotations
Measurement: association by literature curation

Genes (48):
- BSN (bassoon presynaptic cytomatrix protein)
- ABR (ABR activator of RhoGEF and GTPase)
- SLC4A8 (solute carrier family 4 member 8)
- DLGAP2 (DLG associated protein 2)
- FABP5 (fatty acid binding protein 5)
- ARC (activity regulated cytoskeleton associated protein)
- NTF3 (neurotrophin 3)
- CACNA1B (calcium voltage-gated channel subunit alpha1 B)
- BCR (BCR activator of RhoGEF and GTPase)
- GRIN3A (glutamate ionotropic receptor NMDA type subunit 3A)
- NLGN4X (neuroligin 4 X-linked)
- BTBD9 (BTB domain containing 9)
- NLGN3 (neuroligin 3)
- GRIK5 (glutamate ionotropic receptor kainate type subunit 5)
- NTF4 (neurotrophin 4)
- CPLX3 (complexin 3)
- GRIK4 (glutamate ionotropic receptor kainate type subunit 4)
- CACNA1A (calcium voltage-gated channel subunit alpha1 A)
- NLGN2 (neuroligin 2)
- NGF (nerve growth factor)
- EIF4EBP2 (eukaryotic translation initiation factor 4E binding protein 2)
- DLGAP3 (DLG associated protein 3)
- GRIA3 (glutamate ionotropic receptor AMPA type subunit 3)
- BDNF (brain derived neurotrophic factor)
- RELN (reelin)
- GRIK1 (glutamate ionotropic receptor kainate type subunit 1)
- GRIK3 (glutamate ionotropic receptor kainate type subunit 3)
- CDKL5 (cyclin dependent kinase like 5)
- CPLX1 (complexin 1)
- GRIA1 (glutamate ionotropic receptor AMPA type subunit 1)
- LRRC4 (leucine rich repeat containing 4)
- GRID1 (glutamate ionotropic receptor delta type subunit 1)
- GRIA4 (glutamate ionotropic receptor AMPA type subunit 4)
- PPP3CA (protein phosphatase 3 catalytic subunit alpha)
- LRRC4C (leucine rich repeat containing 4C)
- GRIA2 (glutamate ionotropic receptor AMPA type subunit 2)
- CPLX2 (complexin 2)
- LRP8 (LDL receptor related protein 8)
- PXK (PX domain containing serine/threonine kinase like)
- DLGAP1 (DLG associated protein 1)
- DLGAP4 (DLG associated protein 4)
- CPLX4 (complexin 4)
- GRIN3B (glutamate ionotropic receptor NMDA type subunit 3B)
- NRG3 (neuregulin 3)
- CX3CR1 (C-X3-C motif chemokine receptor 1)
- IQSEC2 (IQ motif and Sec7 domain ArfGEF 2)
- GRID2 (glutamate ionotropic receptor delta type subunit 2)
- NLGN1 (neuroligin 1)

Gene list: regulation of trans-synaptic signaling
Link: http://amigo.geneontology.org/amigo/term/GO:0099177
